Organism: Pseudomonas aeruginosa PAO1
Source: Gene Ontology annotations
Aspect: biological process
Evidence codes: IBA biological aspect of ancestor; IEA electronic annotation

Genes annotated directly (1):
- selA (selenocysteine synthase): involved in, IBA; IEA

GO term: conversion of seryl-tRNAsec to selenocys-tRNAsec
The modification process that results in the conversion of serine, carried by a specialized tRNA(ser) (which can read a UGA anticodon), to selenocysteine.
Identifier: GO:0001717
Parent terms: is a charged-tRNA amino acid modification
